Organism: Homo sapiens
Source: miEAA, NPInter precursor

microRNAs (1):
- hsa-mir-30c-1

microRNA set: PNKD
